glycosyltransferase activity (GO:0016757)
Arabidopsis thaliana, miEAA, GO Annotations indirect mature

microRNAs (1):
ath-miR775
